# RHOG

Organism: Homo sapiens
Source: miEAA, NPInter mature

microRNAs (26):
- hsa-miR-147a
- hsa-miR-2355-5p
- hsa-miR-320d
- hsa-miR-1225-3p
- hsa-miR-1323
- hsa-miR-222-3p
- hsa-miR-892a
- hsa-miR-200a-3p
- hsa-miR-320a-3p
- hsa-miR-4270
- hsa-miR-185-3p
- hsa-miR-30b-3p
- hsa-miR-545-3p
- hsa-miR-105-3p
- hsa-miR-582-3p
- hsa-miR-3135a
- hsa-miR-141-3p
- hsa-miR-224-3p
- hsa-miR-320e
- hsa-miR-149-3p
- hsa-miR-593-3p
- hsa-miR-657
- hsa-miR-1287-5p
- hsa-miR-320b
- hsa-miR-320c
- hsa-miR-1303
